microRNA set: positive regulation of steroid biosynthetic process (GO:0010893)
Species: Homo sapiens
Database: miEAA, GO Annotations indirect mature

microRNAs (8):
- hsa-miR-501-5p
- hsa-miR-616-3p
- hsa-miR-607
- hsa-miR-3671
- hsa-miR-3121-5p
- hsa-miR-500a-5p
- hsa-miR-4762-5p
- hsa-miR-335-5p
